Organism: Homo sapiens
Source: Enrichr library Orphanet Augmented 2021
Set type: genes associated with a disease
Resource: http://www.orphadata.org/

Genes (101):
- AIP (AHR interacting HSP90 co-chaperone)
- ALKBH7 (alkB homolog 7, RNA demethylase)
- APRT (adenine phosphoribosyltransferase)
- ATP6V0B (ATPase H+ transporting V0 subunit b)
- ATRAID (all-trans retinoic acid induced differentiation factor)
- BLOC1S1 (biogenesis of lysosomal organelles complex 1 subunit 1)
- CCDC107 (coiled-coil domain containing 107)
- CHMP2A (charged multivesicular body protein 2A)
- CIAO2B (cytosolic iron-sulfur assembly component 2B)
- CIB1 (calcium and integrin binding 1)
- CNPPD1 (cyclin Pas1/PHO80 domain containing 1)
- COMMD5 (COMM domain containing 5)
- COX14 (cytochrome c oxidase assembly factor COX14)
- COX4I1 (cytochrome c oxidase subunit 4I1)
- COX6B1 (cytochrome c oxidase subunit 6B1)
- COX8A (cytochrome c oxidase subunit 8A)
- CYB561D2 (cytochrome b561 family member D2)
- DCXR (dicarbonyl and L-xylulose reductase)
- DDT (D-dopachrome tautomerase)
- DGCR6L (DiGeorge syndrome critical region gene 6 like)
- DHRS4 (dehydrogenase/reductase 4)
- DPM3 (dolichyl-phosphate mannosyltransferase subunit 3, regulatory)
- ECH1 (enoyl-CoA hydratase 1)
- FAM174C (family with sequence similarity 174 member C)
- FIS1 (fission, mitochondrial 1)
- GPR108 (G protein-coupled receptor 108)
- HIGD2A (HIG1 hypoxia inducible domain family member 2A)
- HINT2 (histidine triad nucleotide binding protein 2)
- HSD17B10 (hydroxysteroid 17-beta dehydrogenase 10)
- JAGN1 (jagunal vesicle mediated transporter 1)
- JTB (jumping translocation breakpoint)
- LAGE3 (L antigen family member 3)
- LAMTOR1 (late endosomal/lysosomal adaptor, MAPK and MTOR activator 1)
- LAMTOR2 (late endosomal/lysosomal adaptor, MAPK and MTOR activator 2)
- LAMTOR4 (late endosomal/lysosomal adaptor, MAPK and MTOR activator 4)
- LSM10 (LSM10, U7 small nuclear RNA associated)
- METTL23 (methyltransferase 23, arginine)
- MIEN1 (migration and invasion enhancer 1)
- MIF4GD (MIF4G domain containing)
- MRPL53 (mitochondrial ribosomal protein L53)
- MRPL54 (mitochondrial ribosomal protein L54)
- MSRB1 (methionine sulfoxide reductase B1)
- NDUFA2 (NADH:ubiquinone oxidoreductase subunit A2)
- NDUFAF3 (NADH:ubiquinone oxidoreductase complex assembly factor 3)
- NDUFB11 (NADH:ubiquinone oxidoreductase subunit B11)
- NOP10 (NOP10 ribonucleoprotein)
- NSMCE1 (NSE1 component of SMC5/6 complex)
- NUDT16L1 (nudix hydrolase 16 like 1)
- NUDT22 (nudix hydrolase 22)
- OCEL1 (occludin/ELL domain containing 1)
- OXLD1 (oxidoreductase like domain containing 1)
- PAXX (PAXX non-homologous end joining factor)
- PEX16 (peroxisomal biogenesis factor 16)
- PEX39 (peroxisomal biogenesis factor 39)
- PMVK (phosphomevalonate kinase)
- POLR2G (RNA polymerase II subunit G)
- POLR2J (RNA polymerase II subunit J)
- PPP1CA (protein phosphatase 1 catalytic subunit alpha)
- PPP1R35 (protein phosphatase 1 regulatory subunit 35)
- PSENEN (presenilin enhancer, gamma-secretase subunit)
- PSMB3 (proteasome 20S subunit beta 3)
- PSME1 (proteasome activator subunit 1)
- PYM1 (PYM1 exon junction complex associated factor)
- RAB5IF (RAB5 interacting factor)
- RFXANK (regulatory factor X associated ankyrin containing protein)
- RNF181 (ring finger protein 181)
- RPP25L (ribonuclease P/MRP subunit p25 like)
- SCO2 (synthesis of cytochrome C oxidase 2)
- SDF2 (stromal cell derived factor 2)
- SEC61B (SEC61 translocon subunit beta)
- SF3B5 (splicing factor 3b subunit 5)
- SLC61A1 (solute carrier family 61 member 1)
- SMDT1 (single-pass membrane protein with aspartate rich tail 1)
- SMIM26 (small integral membrane protein 26)
- SNAPIN (SNAP associated protein)
- SNX17 (sorting nexin 17)
- SSNA1 (SS nuclear autoantigen 1)
- SSR4 (signal sequence receptor subunit 4)
- STX10 (syntaxin 10)
- SURF1 (SURF1 cytochrome c oxidase assembly factor)
- TEN1 (TEN1 subunit of CST complex)
- TEX264 (testis expressed 264, ER-phagy receptor)
- TMEM120A (transmembrane protein 120A)
- TMEM141 (transmembrane protein 141)
- TMEM179B (transmembrane protein 179B)
- TMEM187 (transmembrane protein 187)
- TMEM203 (transmembrane protein 203)
- TMEM205 (transmembrane protein 205)
- TMEM208 (transmembrane protein 208)
- TMEM219 (transmembrane protein 219)
- TMEM258 (transmembrane protein 258)
- TRAPPC1 (trafficking protein particle complex subunit 1)
- TRAPPC6A (trafficking protein particle complex subunit 6A)
- TRPT1 (tRNA phosphotransferase 1)
- TUSC2 (tumor suppressor 2, mitochondrial calcium regulator)
- UBL5 (ubiquitin like 5)
- UBL7 (ubiquitin like 7)
- UXT (ubiquitously expressed prefoldin like chaperone)
- WDR83OS (WD repeat domain 83 opposite strand)
- ZDHHC12 (zDHHC palmitoyltransferase 12)
- ZNF524 (zinc finger protein 524)

Gene set: SURF1-related Charcot-Marie-Tooth disease type 4 ORPHA:391351
